# bicellular tight junction

Organism: Homo sapiens
Source: Harmonizome dataset GO Cellular Component Annotations 2023
Set type: cellular component
Association: gene-cellular component associations from curated gene annotations
Measurement: association by literature curation

An occluding cell-cell junction that is composed of a branching network of sealing strands that completely encircles the apical end of each cell in an epithelial sheet; the outer leaflets of the two interacting plasma membranes are seen to be tightly apposed where sealing strands are present. Each sealing strand is composed of a long row of transmembrane adhesion proteins embedded in each of the two interacting plasma membranes. (Gene Ontology, GO_0005923)

Genes (82):
CLDN12, OCLN, CLDN20, MICALL2, CLDN19, MTDH, EPPK1, PARD3, LOC100288814, CHAF1B, CLDN5, MAGI2, TBCD, AMOTL2, JAML, APC, OCEL1, RIGI, TJP1, AMOTL1, CLDN14, STRN, CLDN18, CLDN23, SH3BP1,
FRMPD2, CLDN11, F11R, CYTH1, JAM3, FRMD4A, VAPA, CLDN7, AMOT, CLDN1, CXADR, MARVELD3, CLDN8, POF1B, ECT2, ANK3, CGN, SHROOM2, TJP3, WNK4, UBN1, CDH5, MPDZ, CLMP, CLDN16,
CLDN22, USP53, TGFBR1, EPCAM, CLDN6, CLDN2, RAP2B, CLDN10, CLDN3, CLDN9, AOC1, RAP2C, CLDN25, RAPGEF2, PARD6A, IGSF5, FRMD4B, TJP2, CLDN17, CLDN24, YBX3, CLDN4, PARD6B, CYTH3, MARVELD2,
WNK3, CGNL1, DLG1, CLDN15, RAB13, PATJ, POPDC1

Link: http://amigo.geneontology.org/amigo/term/GO:0005923
